Malabsorption of Vitamin B12
Homo sapiens, Human Phenotype Ontology gene annotations

Identifier: HP:0200118
Parent terms: is a Abnormality of vitamin metabolism

Genes with this phenotype in their diseases (3):
- AMN (amnion associated transmembrane protein): Imerslund-Gräsbeck syndrome (ORPHA:35858, obligate)
- CBLIF (cobalamin binding intrinsic factor): hereditary intrinsic factor deficiency (OMIM:261000, 1/1)
- CUBN (cubilin): Imerslund-Gräsbeck syndrome (ORPHA:35858, obligate); Imerslund-Grasbeck syndrome type 1 (OMIM:261100)
